Alternatively activated macrophage, Bone marrow
Mus musculus, CellMarker 2.0

Cell Ontology: CL:0000890
Papers: IL-33-induced metabolic reprogramming controls the differentiation of alternatively activated macrophages and the resolution of inflammation. Immunity 2021 (PMID 34644537)
Tissue: Bone marrow
Condition: normal

Marker genes (2):
- Arg1 (arginase, liver): experiment (PMID 34644537)
- Retnla (resistin like alpha): experiment (PMID 34644537)
